# GATAD2A (GATA zinc finger domain containing 2A)

Organism: Homo sapiens
Source: ChEA3 tissue library, brain
Content: genes co-expressed with the factor in samples of this tissue

Co-expressed genes (300):
YBX1, RPS17, RPL11, PTBP1, RPL12, RPL28, RPL35, RPL10A, RPS26, RPS13, RPL22, RPL36, RANBP1, RPS23, RPS2, RPLP2, RPS21, RPL14, RPS20, HNRNPM, RPL18, CTB-63M22.1, RPL6, RPL32, RPL24,
RPL7A, EIF4A1, RPS16, RPSA, RPL13, RPL35A, RPL17, RPL27, PABPC1, ANP32B, BTF3, IGF2BP1, RPS10, HNRNPAB, RPL38, FAU, NUCLEOLIN, RPS6, LSM4, RPL37, NACA, RPL30, NME2, SNRPF, TKT,
RPL13A, TCF3, RPL19, RP11-452G18.2, AC006386.1, AC012005.1, AC010970.2, RP11-36C20.1, RPL31, RP11-621K7.1, RPS8, HMGN1, SERBP1, PCBP2, ZNF90, MDK, H3-3A, FAM110A, NOP53, FBL, AC016739.2, RPS12, RPL37A, PRMT1, RPS15,
TMA7, IGDCC3, TYMS, UBA52, SERF2, RPL23A, RPL26, RPS4X, HINT1, C1QBP, LRRC75A, UBE2I, LMNB1, RPL12P38, RPS25, HNRNPD, RPS28, RPS29, RP11-864N7.2, RPS7, EIF5AL1, UBE2S, AC090498.1, HES4, CFL1,
ATP5F1AP2, CENPV, RPL36AL, RPS5, HNRNPUL1, PPP1R14B, RPL17-C18orf32, RPS18, PHB2, SNRPD1, AC018738.2, RPL18A, HMGA1, SRSF9, PSMA7, RPS19, NACA4P, LOC102724594, FUS, EIF3F, EEF1B2, RPS24, CARHSP1, RPLP0P2, RPLP1,
RBM3, GATC, ODC1, RPL23, COX7C, SMARCD1, RPL27A, RPL4, GADD45GIP1, KHSRP, ILF3, FGFBP3, BRI3, NME4, POLR2L, JPT2, RP11-314A20.1, PTMA, RAD9A, PABPN1, SLC25A3, RPL36A, COX5A, MSI1, PCBP1,
RACK1, DEK, EIF3CL, RALY, PPP4C, YIPF2, DHFR, RPS12P5, MARCKSL1, LMNB2, RAN, RPL10, RP11-290O12.1, CSTB, RP11-691N7.6, CBX1, METRN, SNRPFP4, RPS3, SNRPB, ATP5MG, RPL41, MTA1, RPLP0, DUT,
ZFP36L1, PRELID1, TSPAN18, CTD-2248H3.1, PIGL, COTL1, ANAPC11, SNRPA, RPS28P7, SLC25A6, AC000089.3, ECI1, STAB1, NR2F2, ATP5MC3, RPS9, CDT1, LAPTM4B, LOC401913, RPL3P4, NDUFS6, SZRD1, HMGB1P5, RPL8, RPS27,
RP3-476K8.4, PRICKLE4, MACROH2A2, RP11-11A9.1, SNRPD3, ATP5F1E, IDH2, OR7L1P, MIF, OR5H5P, SELENOH, RP11-326C3.4, RP11-168P6.2, NTF6B, RPL36A-HNRNPH2, PDCD5, AC092566.1, RP11-397K18.1, RP11-302I18.1, RPS4XP22, GCSH, SMARCA4, RP11-349G13.2, ELAVL1, FAM166AP9,
RP11-44N17.2, TMEM258, RP11-170L3.2, RP4-785J1.1, KRTAP10-13P, RARRES2P8, NTF6A, RP11-357E16.1, PCNA, ATF4, RP11-1137G4.5, RCN1, RP4-630C24.1, GYPC, OR2AF1P, CHCHD2P3, CRABP2, H2AC18, AC107983.4, RP11-369K17.2, ISYNA1, RP11-554D15.2, AC073135.7, SEPTIN14P13, SEPTIN14P3,
SEPT14P9, SLC25A6P1, PPP1R1AP2, ZNF970P, RP11-11A9.2, BAGE5, RP11-575M4.1, ZBED1P1, CTC-461H2.2, OR7E99P, IGKV6D-41, PPDPF, RP11-160C18.4, RP11-762N20.1, EEF1A1P40, COTL1P2, EIF3H, TRBV23OR9-2, RP11-121C1.1, NDUFAF8, MTND5P34, UGT1A2P, KRTAP4-6, RP11-586D5.3, RP11-344N17.15,
AC006499.7, RP11-489M13.2, RP6-14C6.3, YBX3, RP11-1112G13.3, RPL23AP76, RP11-265D20.1, LA16C-2F2.5, OR10AG1, MED15P4, NAMPTP3, DEFB105A, MRPS36P2, KRTAP10-12, RFPL4AP1, RP11-197B12.1, CTA-85E5.7, AF238378.7, UGT1A13P, TRBV25OR9-2, CYP2C60P, CYP46A4P, AC138517.5, AC068831.12, NTF6G
